bundle of His cell to Purkinje myocyte communication by electrical coupling
Canis lupus familiaris, Gene Ontology annotations

The process that mediates signaling interactions between a bundle of His cardiac muscle cell and a Purkinje myocyte by transfer of current between their adjacent cytoplasms via intercellular protein channels.

Identifier: GO:0086054
Synonyms: bundle of His cardiac muscle cell to Purkinje myocyte communication by electrical coupling
Parent terms: is a cell communication by electrical coupling involved in cardiac conduction; is a bundle of His cell to Purkinje myocyte communication
Aspect: biological process
Evidence codes: IEA electronic annotation

Genes annotated directly (1):
- GJA5 (gap junction protein alpha 5): involved in, IEA
